Tumor-initiating stem cell(tSC), Skin, Squamous cell carcinoma(SCC)
Homo sapiens, CellMarker 2.0

Papers: Adaptive Immune Resistance Emerges from Tumor-Initiating Stem Cells. Cell 2019 (PMID 31031009)
Tissue: Skin
Condition: Squamous cell carcinoma(SCC)

Marker genes (1):
- CD34 (CD34 molecule): experiment (PMID 31031009)
